Organism: Homo sapiens
Source: LncTarD

Negatively regulated targets (1):
- MIR21 (microRNA 21): Coronary syndrome, sponge, cell proliferation(+);cell migration(+);angiogenesis(+); PMID 30233677

Regulator (lncRNA or gene): TCONS_00024652
